# Hoxb1 (homeobox B1)

Organism: Mus musculus
Source: RegNetwork

Targets (8):
- Cers2 (ceramide synthase 2)
- Epha2 (Eph receptor A2)
- Hoxb1 (homeobox B1)
- Hoxb2 (homeobox B2)
- Lrrn2 (leucine rich repeat protein 2, neuronal)
- Phox2b (paired-like homeobox 2b)
- Pias2 (protein inhibitor of activated STAT 2)
- Sirt1 (sirtuin 1)
